Organism: Mus musculus
Source: Gene Ontology annotations
Aspect: biological process
Evidence codes: IBA biological aspect of ancestor; IEA electronic annotation; IMP mutant phenotype; ISO sequence orthology; ISS sequence or structural similarity

Genes annotated directly (9):
- Cul3 (cullin 3): involved in, ISS; IEA; ISO
- Cdc20 (cell division cycle 20): involved in, IEA; ISO
- Anapc11 (anaphase promoting complex subunit 11): involved in, IBA; ISO
- Ube2c (ubiquitin-conjugating enzyme E2C): acts upstream of or within, ISO | involved in, IEA; ISO
- Rb1 (RB transcriptional corepressor 1): involved in, IEA; ISO
- Plk1 (polo like kinase 1): involved in, ISS; IEA; ISO
- Usp44 (ubiquitin specific peptidase 44): acts upstream of or within, ISO
- Cenpe (centromere protein E): involved in, IMP PMID:12925705
- Nsmce2 (NSE2/MMS21 homolog, SMC5-SMC6 complex SUMO ligase): involved in, ISS; IEA; ISO

Genes annotated directly: involved in, IBA (4):
Cdc16, Cdc23, Anapc7, Anapc5

Further genes annotated to more specific terms (5):
Mad1l1 Mad2l1bp Prap1 Ska1 Ska3

GO term: positive regulation of mitotic metaphase/anaphase transition
Any process that activates or increases the frequency, rate or extent of the cell cycle process in which a cell progresses from metaphase to anaphase during mitosis, triggered by the activation of the anaphase promoting complex by Cdc20/Sleepy homolog which results in the degradation of Securin.
Identifier: GO:0045842
Synonyms: up regulation of mitotic metaphase/anaphase transition; up-regulation of mitotic metaphase/anaphase transition; upregulation of mitotic metaphase/anaphase transition
Parent terms: is a regulation of mitotic metaphase/anaphase transition; is a positive regulation of mitotic nuclear division; is a positive regulation of mitotic sister chromatid separation; is a positive regulation of mitotic cell cycle phase transition; is a positive regulation of metaphase/anaphase transition of cell cycle
Regulates: positively regulates metaphase/anaphase transition of mitotic cell cycle
Child terms with annotated genes: negative regulation of mitotic spindle assembly checkpoint signaling (5)
